Aicardi-Goutieres syndrome
Caenorhabditis elegans, Alliance of Genome Resources disease annotations

A syndrome that is a genetically heterogeneous encephalopathy characterized in its most severe form by cerebral atrophy, leukodystrophy, intracranial calcifications, chronic cerebrospinal fluid lymphocytosis, increased CSF alpha-interferon, and negative serologic investigations for common prenatal infections.

Identifier: DOID:0050629
Synonyms: AGS; Cree encephalitis; encephalopathy with basal ganglia calcification; familial infantile encephalopathy with intracranial calcification and chronic cerebrospinal fluid lymphocytosis; pseudotoxoplasmosis syndrome
Parent terms: is a autosomal genetic disease; is a basal ganglia calcification; is a syndrome; is a autoimmune disease of the nervous system; is a Nervous System Malformations
Evidence codes: IEA electronic annotation

Associated genes (7):
- adr-2 (Double-stranded RNA-specific adenosine deaminase adr-2): implicated via orthology, IEA based on ADAR (Hsa)
- sahd-1 (Deoxynucleoside triphosphate triphosphohydrolase sahd-1): implicated via orthology, IEA based on SAMHD1 (Hsa), samhd1a (Dre)
- rnh-2 (Ribonuclease H2 subunit A): implicated via orthology, IEA based on RNASEH2A (Hsa), RNH201 (Sce)
- C49H3.4 (Sm domain-containing protein): implicated via orthology, IEA based on LSM11 (Hsa)
- W02F12.4 (Exonuclease domain-containing protein): implicated via orthology, IEA based on TREX1 (Hsa); IEA based on Trex1 (Mmu)
- F21D5.6 (Ribonuclease H2 subunit B wHTH domain-containing protein): implicated via orthology, IEA based on RNASEH2B (Hsa)
- drh-1 (Helicase ATP-binding domain-containing protein;RNA helicase): implicated via orthology, IEA based on IFIH1 (Hsa)
